Disease: syndromic X-linked intellectual disability 5
Species: Mus musculus
Database: Alliance of Genome Resources disease annotations
Description: A syndromic X-linked intellectual disability characterized by intellectual disability and variable features including choreoathetosis, hydrocephalus, Dandy-Walker malformation, seizures, and iron or calcium deposition in the brain that has material basis in mutation in the AP1S2 gene on chromosome Xp22.
Identifier: DOID:0060800
Synonyms: Dandy-Walker malformation with mental retardation, basal ganglia disease, and seizures; Fried syndrome; mental retardation, X-linked 59; mental retardation, X-linked syndromic 21; mental retardation, X-linked syndromic 5; mental retardation, X-linked syndromic, Fried type
Parent terms: is a syndromic X-linked intellectual disability; is a X-linked recessive disease; is a visual epilepsy; is a Dandy-Walker syndrome; is a basal ganglia disease
Evidence codes: IEA electronic annotation; TAS traceable author statement

Associated genes (1):
- Ap1s2 (adaptor-related protein complex 1, sigma 2 subunit): implicated, TAS (Ap1s2<tm1Pschu>) PMID:20203623 | implicated via orthology, IEA based on AP1S2 (Hsa)
